Organism: Homo sapiens
Source: Enrichr library Rummagene transcription factors
Set type: gene sets mined from supplementary tables of open-access papers
Resource: https://rummagene.com/

Genes (250):
TBC1D5, NFIC, TM9SF2, PRPF8, DYNC1H1, ZNF827, FHIP1A, DGKH, RPS6KA6, RGP1, KIAA1958, WDR31, LPP, REV3L, ANKRD17, CPLANE1, SPATA13, FNDC3A, TMPPE, SLC12A6, LEPROT, KIAA1671, CHD6, FAM168A, AVL9,
ELMOD2, DPP8, CREBBP, APOOL, UNC5D, MINDY2, WDFY3, NHLRC2, SBF2, KLHL11, RAD54L2, AP1G1, CDKL5, KDM3B, REST, ZNF354C, ATF2, CTAGE9, AKAP10, SLC24A1, RC3H2, MON1B, ZFP91, CSRNP3, SNX29,
KIF1B, MYCBP2, AFF4, IDE, LNPEP, KLHL27, CTAGE1, CAMSAP1, KBTBD7, UBXN7, TTBK2, ZNF623, BLTP1, RFX3, FAT1, N4BP2, HAVCR1, FTO, CCDC186, MAP3K13, USF3, SPTLC2, ATRX, ASH1L, ZNF462,
KIAA1549, LMTK2, ERCC4, WWTR1, RSPH3, GAREM1, TEAD1, FER, CNOT1, ERC1, ZNF592, MYO9A, CHD9, GTF2I, ASXL2, NUP160, POMK, KIF13A, WIPF2, STRN, ZNF585A, HUWE1, GLUD2, SIK2, KLF12,
BMP2K, GTF3C4, MRTFB, ZNF880, CLIC4, CDC14C, BROX, RAPGEF2, LCOR, TRPM3, EYA3, CCNT1, EP300, CLOCK, PDPK2P, POFUT4, YLPM1, RREB1, PRKAR2A, GTF2A1, TAOK1, ARL5B, RSPRY1, RAG1, CFAP97,
BPTF, ATXN1L, ZNF407, CBX6, PDPK1, ZBED3, B4GALT5, NF1, NBEAL1, MIA2, MAML2, JMJD1C, SBNO1, ZBTB20, ANKFY1, GNL3L, ADAT1, BBX, NCOA6, MIGA1, GPC6, CSNK2A1, TRIM56, CTAGE8, ADAM10,
RBL2, NCOR1, RAPGEF6, RIF1, SHPRH, ZNF426, FITM2, ATF7IP, PAFAH1B2, TOGARAM1, ARHGAP42, LRBA, CREBRF, BRAF, BRD3, ZBTB37, ZNF689, HEATR5A, RSF1, SHROOM4, ZC3H13, ATP11A, CTTNBP2NL, MAP3K2, PLEKHM3,
AMOT, CSNK1G1, VPS13B, NIN, ZKSCAN8, ADCY9, PLEKHA7, SNX29P2, MAN1A2, SH3D19, PARD3B, PDPR, GSK3B, STT3B, NECTIN3, CNOT6L, ZKSCAN1, PTPRG, HIPK3, NEK1, ROCK1, PALS1, ATE1, OCLN, ERCC6L2,
SLX4IP, BICC1, MSI2, PTPRK, STAG1, PUM1, MGAT5, UGT2A3, TGFBRAP1, CTAGE4, LATS1, CTAGE15, ASXL3, TRIP11, BTBD8, LRCH3, VPS13C, CEP97, RNF111, NCOA2, SMAD9, MARVELD2, FAM120A, FAM161B, STOX2,
ATP7B, ARHGAP5, UTP14C, MARF1, DCAF1, PARP4, LONRF3, TRIM44, CSNK2A3, GLUD1, HACD2, IGF1R, QSER1, TCAF1, RNF168, ZNF791, NOP9, UTP14A, GATC, CDC14B, ITCH, SLC30A4, DIP2B, CTAGE6, ZNF585B

Set: PMC4729482-pone.0146505.s001.xlsx-Sheet1-pRCC Positively Associated With AR AR
Study: PMC4729482
